Keratinocyte Activation in Psoriatic Arthritis
Homo sapiens, Enrichr library Elsevier Pathway Collection

Set type: genes taking part in a curated pathway
Resource: http://www.transgene.ru/disease-pathways/

Genes (47):
MAPK1, VEGFA, TNFRSF1A, IL22RA1, MAP2K2, IL10RB, TRAF6, IFNG, PDPK1, IFNGR2, ACE, MAPK9, CCL20, MAP3K1, MAPK8, NFKBIA, IFNGR1, MAP2K1, JAK2, LCE3B, JAK1, IL6, TNF, IL17A, AKT1,
MAP3K7, FOS, STAT3, CCL2, JUN, MAP2K4, IL13, MMP9, MAPK3, S100A7, CXCL8, LCE3C, TYK2, TRAF3IP2, IL22, IL17RC, IL17RA, MAP2K7, STAT1, IL17F, MMP1, MMP3
